tRNA(Ser) (uridine(44)-2'-O-ribose)-methyltransferase activity
Drosophila melanogaster, Gene Ontology annotations

Catalysis of the reaction: Catalysis of the reaction: S-adenosyl-L-methionine + uridine44 in tRNASer = 2'-O-methyluridine44 in tRNASer + H+ + S-adenosyl-L-homocysteine.

Identifier: GO:0141101
Synonyms: tRNA(Ser) (uracil(44)-2'-O-)-methyltransferase activity; tRNA(Ser) (uridine(44)-2'-O-)-methyltransferase activity
Parent terms: is a tRNA (uridine) methyltransferase activity
Aspect: molecular function
Evidence codes: IEA electronic annotation; ISS sequence or structural similarity

Genes annotated directly (1):
- CG9386 (uncharacterized protein): enables, IEA; ISS
